Set: Trisomy 11
Species: Homo sapiens
Database: Enrichr library DisGeNET
Set type: genes associated with a disease
Resource: https://www.disgenet.org

Genes (13):
- CCND1 (cyclin D1)
- MYC (MYC proto-oncogene, bHLH transcription factor)
- FLT3 (fms related receptor tyrosine kinase 3)
- HRX (Hyperreflexia)
- BCL2 (BCL2 apoptosis regulator)
- IGF2 (insulin like growth factor 2)
- KMT2A (lysine methyltransferase 2A)
- ALL1 (Leukemia, acute lymphocytic, susceptibility to, 1)
- MEN1 (menin 1)
- FANCB (FA complementation group B)
- NTRK3 (neurotrophic receptor tyrosine kinase 3)
- ETV6 (ETS variant transcription factor 6)
- TP53 (tumor protein p53)
